Organism: Homo sapiens
Source: Harmonizome dataset DISEASES Text-mining Gene-Disease Association Evidence Scores
Set type: disease
Association: gene-disease associations from automated text-mining of biomedical literature
Measurement: association by text-mining

Genes (136):
GOSR2, CABIN1, PPL, CD4, HLA-C, TUBA1B, TGFB1, CXCL8, ZNF33A, GZMB, OAZ1, HLA-A, DSG3, SCGB1A1, EVPL, IL17A, ICOS, DSP, HLA-B, CXCR3, CXCL10, CAPS, MMP7, MMP9, TNF,
CXCL9, CCL2, LARS1, SLPI, IL10, CXCL11, FOXP3, SHE, CCR2, DSG1, EDA, ABO, SMAD3, OPTN, TEK, LPIN3, MMP8, PSMC4, CXCR2, IL2, TIMP1, ELANE, CDAN1, EDN1, SFTPB,
MUC1, KLK8, SFTPD, AZU1, MRPL49, BDKRB1, MPO, CAV2, NDUFS4, HMOX1, PDGFB, BDKRB2, RAG1, VPS11, MICA, IL1B, CD79A, S100A4, IL2RA, ITGAL, TNC, SAA4, S100A8, SLC35E2B, CD40LG,
VASH1, IL6, ABCE1, EPCAM, MMP2, CLEC11A, MTOR, ADORA2A, IDO1, MT1A, CCN2, MYO1G, FGF2, BPIFA1, CD19, RNASE3, FTL, FTH1, PRF1, CXCL1, ICOSLG, CYP20A1, TLR10, FOXF1, SOX18,
PLCH2, ITGAE, FN1, HLA-DRB1, FLNC, CRP, TGFBR3, CCL5, SEMA6C, CAND2, GJB6, CCL22, CSF2, ICAM1, CD86, CD68, CCL26, LTA4H, HARS1, SLC16A1, CCL20, CCL13, KRT14, PTPRN2, HBA2,
LXN, IL7R, GAPDH, FGF9, REXO1L1P, CCL17, MMP12, HBEGF, TIMP2, PDGFA, IL16

Set: bronchiolitis obliterans
A obstructive lung disease involving obstruction of the bronchioles due to inflammation and fibrosis which occurs as a complication of various lung conditions or physiological insults. (Human Disease Ontology, DOID_2799)
